inviable elongated vegetative cell
Schizosaccharomyces pombe, PomBase single-locus phenotype annotations

A cell morphology phenotype in which a vegetative cell is inviable and longer than normal, and has a greater length:diameter ratio than normal.

Identifier: FYPO:0001490
Synonyms: elongated inviable cell during vegetative growth; elongated inviable vegetative cell; lethal; elongated vegetative cell
Parent terms: is a elongated vegetative cell; is a inviable vegetative cell with abnormal cell morphology; is a inviable vegetative cell with abnormal cell shape
Child terms with annotated genes: inviable after spore germination with elongated germ tube (165); cut, elongated cell (5); inviable elongated multinucleate vegetative cell (30); inviable elongated multiseptate vegetative cell (18); inviable elongated cell with mitotic cell cycle arrest in interphase (15); inviable elongated aseptate cell (68); inviable elongated tapered vegetative cell (3); inviable after spore germination, multiple cell divisions, elongated cell (122); inviable curved elongated vegetative cell (22); inviable branched, elongated vegetative cell (26); inviable swollen elongated septated vegetative cell (7); inviable elongated vegetative cell with abnormal septum (9); inviable elongated cell with mitotic G2/M transition delay and cell cycle arrest in M phase (2); inviable elongated mononucleate vegetative cell (64); inviable branched, swollen, elongated vegetative cell (6); inviable after spore germination, without cell division, elongated cell (75); inviable elongated vegetative cell with fragmented nucleus (7)

Genes whose perturbation gives this phenotype (168):
- smc6: smc6delta (deletion, microscopy) PMID:23697806
- spn3: spn3delta (deletion, microscopy) PMID:23697806
- las1: las1delta (deletion, microscopy) PMID:23697806
- rad60 (DNA repair protein, SUMO-related Rad60): rad60delta (deletion, microscopy) PMID:23697806
- exo5: exo5+ (wild_type, Overexpression, cell growth assay) PMID:31563844
- mal3: mal3+ (wild_type, Overexpression, microscopy) PMID:9348288
- rps902: rps902+ (wild_type, Overexpression, microscopy) PMID:12237855
- prp31: prp31delta (deletion, microscopy) PMID:10871341
- prp40: prp40delta (deletion, microscopy) PMID:23697806
- cdc20: cdc20-P7 (unknown, Not assayed or wild type, microscopy) PMID:9605404
- fib1: fib1+ (wild_type, Overexpression, microscopy) PMID:12237855
- psm3: psm3delta (deletion, microscopy) PMID:23697806
- sld5: sld5delta (deletion, microscopy) PMID:23697806
- trs31: trs31delta (deletion, microscopy) PMID:23697806
- utp15 (U3 snoRNP protein Utp15): utp15delta (deletion, microscopy) PMID:23697806
- SPOM_SPAPB1E7.01C: SPAPB1E7.01cdelta (deletion, microscopy) PMID:23697806
- mal2: mal2-1 (amino_acid_mutation, Not assayed or wild type, microscopy) PMID:8887647; mal2delta (deletion, microscopy) PMID:23697806
- cdc27: cdc27-R40 (nucleotide_insertion, Not assayed or wild type, microscopy) PMID:15576681; cdc27-R22 (nucleotide_insertion, Not assayed or wild type, microscopy) PMID:15576681; cdc27-R25 (nucleotide_insertion, Not assayed or wild type, microscopy) PMID:15576681; 3 more
- lid2: lid2delta (deletion, microscopy) PMID:23697806
- cdc25: cdc25-M51 (unknown, Not assayed or wild type, microscopy) PMID:7217015; cdc25-22 (amino_acid_mutation, Not assayed or wild type, microscopy) PMID:17952063; cdc25-22 (amino_acid_mutation, Not assayed or wild type, microscopy) PMID:3442828; 1 more
- rpl8 (60S ribosomal protein eL8): rpl8delta (deletion, microscopy) PMID:23697806
- est1: est1delta (deletion, microscopy) PMID:12676088
- usp109: usp109delta (deletion, microscopy) PMID:23697806
- tif313: tif313delta (deletion, microscopy) PMID:23697806
- scn2: scn2-7 (nucleotide_mutation, Not assayed or wild type, microscopy) PMID:15126629
- fkh2: fkh2+ (wild_type, Overexpression, cell growth assay) PMID:15509866
- cdc31: cdc31delta (deletion, microscopy) PMID:23697806
- hub1: hub1-4 (nucleotide_mutation, Not assayed or wild type, microscopy) PMID:15620657; hub1delta (deletion, microscopy) PMID:23697806; hub1delta (deletion, microscopy) PMID:15620657
- spc24: spc24delta (deletion, microscopy) PMID:23697806
- fta1: fta1delta (deletion, microscopy) PMID:23697806
- rrn7: rrn7delta (deletion, microscopy) PMID:23697806
- pabp: pabp+ (wild_type, Overexpression, microscopy) PMID:12237855
- orc4: orc4delta (deletion, microscopy) PMID:23697806; orc4delta (deletion, microscopy) PMID:10077566
- fta4: fta4delta (deletion, microscopy) PMID:23697806
- mis12 (MIS12/MIND complex Mis12): mis12delta (deletion, microscopy) PMID:23697806
- psf1: psf1delta (deletion, microscopy) PMID:23697806
- msi2: msi2delta (deletion, microscopy) PMID:23697806
- nup85: nup85delta (deletion, microscopy) PMID:23697806
- usp101: usp101delta (deletion, microscopy) PMID:23697806
- rpl2802 (60S ribosomal protein uL15): rpl2802+ (wild_type, Overexpression, microscopy) PMID:12237855
- gtb1: gtb1delta (deletion, microscopy) PMID:23697806
- ino80: ino80delta (deletion, microscopy) PMID:23697806
- mis3: mis3delta (deletion, microscopy) PMID:23697806
- cdc24: cdc24-G1 (nucleotide_mutation, Not assayed or wild type, microscopy) PMID:9649516; cdc24-M38 (partial_amino_acid_deletion, Not assayed or wild type, microscopy) PMID:9891039
- lsm5: lsm5delta (deletion, microscopy) PMID:23697806
- alp1 (tubulin-specific chaperone cofactor D Alp1): tsm1-512 (unknown, Not assayed or wild type, cell growth assay) PMID:9649518; alp1+ (wild_type, Overexpression, cell growth assay) PMID:9450991
- rpl2702: rpl2702+ (wild_type, Overexpression, microscopy) PMID:12237855
- ubp10: ubp10delta (deletion, microscopy) PMID:23697806
- snu66: snu66delta (deletion, microscopy) PMID:15620657
- git7: git7delta (deletion, microscopy) PMID:23697806
- spc25: spc25delta (deletion, microscopy) PMID:23697806
- nnk1: nnk1delta (deletion, microscopy) PMID:23697806
- cdc28: cdc28-P8 (unknown, Not assayed or wild type, microscopy) PMID:8862522; prp8-1 (unknown, Not assayed or wild type, microscopy) PMID:9003295; prp8-1 (unknown, Not assayed or wild type, microscopy) PMID:8862522
- pka1: pka1+ (wild_type, Overexpression, microscopy) PMID:12237855
- sim4: sim4delta (deletion, microscopy) PMID:23697806
- nse3: nse3delta (deletion, microscopy) PMID:23697806
- cut20: cut20delta (deletion, microscopy) PMID:23697806
- ssp1: ssp1-11 (unknown, Not assayed or wild type, microscopy) PMID:7628434; ssp1delta (deletion, microscopy) PMID:26575035; ssp1delta (deletion, microscopy) PMID:24451546
- pyp1: pyp1+ (wild_type, Overexpression, microscopy) PMID:7501024
- oca8: oca8+ (wild_type, Overexpression, microscopy) PMID:12237855
- sac3 (nuclear export factor sac3): sac3delta (deletion, microscopy) PMID:23697806
- naf1: naf1delta (deletion, microscopy) PMID:23697806
- psf3: psf3delta (deletion, microscopy) PMID:23697806
- pic1: pic1delta (deletion, cell growth assay) PMID:16199877
- spb4: spb4delta (deletion, microscopy) PMID:23697806
- cdc18: cdc18-47 (amino_acid_mutation, Not assayed or wild type, microscopy) PMID:11030343; cdc18+ (wild_type, Knockdown, microscopy) PMID:17531813; cdc18-ts1 (amino_acid_mutation, Not assayed or wild type, microscopy) PMID:11030343; 6 more
- rps601: rps601+ (wild_type, Overexpression, microscopy) PMID:12237855
- rpa49: rpa49delta (deletion, microscopy) PMID:23697806
- nop10 (snoRNP complex protein): nop10delta (deletion, microscopy) PMID:23697806
- uap56: uap56delta (deletion, microscopy) PMID:23697806
- lcp5: lcp5delta (deletion, microscopy) PMID:23697806
- res1: res1delta (deletion, microscopy) PMID:7916653; res1- (unknown, Not assayed or wild type, microscopy) PMID:1464317
- apc2: apc2delta (deletion, microscopy) PMID:23697806
- pcn1: pcn1-3 (amino_acid_mutation, Not assayed or wild type, microscopy) PMID:9563836; pcn1-6 (amino_acid_mutation, Not assayed or wild type, microscopy) PMID:8663159; pcn1+ (wild_type, Overexpression, microscopy) PMID:12237855
- tif1: tif1delta (deletion, Particle size and count assay) PMID:10462529
- sds22: sds22delta (deletion, microscopy) PMID:23697806
- tor1: tor1-L2045D (amino_acid_mutation, Not assayed or wild type, microscopy) PMID:22645648
- spp1: spp1delta (deletion, microscopy) PMID:11160827
- sty1: spc1-AY (amino_acid_mutation, Not assayed or wild type, cell growth assay) PMID:9585506; sty1delta (deletion, microscopy) PMID:9585506; sty1-Y173F (amino_acid_mutation, Not assayed or wild type, cell growth assay) PMID:9585506; 2 more
- snu4: prp13-1 (nucleotide_mutation, Not assayed or wild type, microscopy) PMID:9003295
- cut4: cut4delta (deletion, microscopy) PMID:23697806
- rpl1702: rpl1702+ (wild_type, Overexpression, microscopy) PMID:12237855
- ppa1: ppa1+ (wild_type, Overexpression, microscopy) PMID:8389306
- dss1: dss1delta (deletion, microscopy) PMID:23697806
- tca17: tca17delta (deletion, microscopy) PMID:23697806
- ubi3: ubi3+ (wild_type, Overexpression, microscopy) PMID:12237855
- ulp1: ulp1delta (deletion, microscopy) PMID:23697806
- wat1: wat1delta (deletion, microscopy) PMID:23697806
- imp1: imp1+ (wild_type, Overexpression, microscopy) PMID:12237855
- dbp2: dbp2+ (wild_type, Overexpression, microscopy) PMID:12237855
- sad1: sad1delta (deletion, microscopy) PMID:23697806
- orc2: orc2delta (deletion, microscopy) PMID:8552194
- rpl42: rpl42+ (wild_type, Overexpression, microscopy) PMID:12237855
- psc3: psc3delta (deletion, microscopy) PMID:23697806
- cut23: cut23delta (deletion, microscopy) PMID:23697806
- rad51: rad51delta (deletion, microscopy) PMID:23697806
- apc10: apc10delta (deletion, microscopy) PMID:23697806
- bur6: bur6delta (deletion, cell growth assay) PMID:15388803; dpb3+ (wild_type, Knockdown, microscopy) PMID:15388803
- plb1 (lysophospholipase 1): plb1delta (deletion, microscopy) PMID:12715160
- nda2: nda2-KM52 (unknown, microscopy) PMID:6887244
- rrn11: rrn11delta (deletion, microscopy) PMID:23697806
- drc1: drc1-2 (unknown, Not assayed or wild type, microscopy) PMID:11937031; drc1-1 (unknown, Not assayed or wild type, microscopy) PMID:11937031; drc1+ (wild_type, Overexpression, microscopy) PMID:11937031
- SPOM_SPAC29A4.06C: SPAC29A4.06cdelta (deletion, microscopy) PMID:23697806
- prp12 (U2 snRNP-associated protein): prp12-1 (nucleotide_mutation, Not assayed or wild type, microscopy) PMID:9003295
- csc1: csc1-GFP-ppc89-GBP (fusion_or_chimera, Not assayed or wild type, cell growth assay) PMID:38865179; csc1-GFP-sid4-GBP (fusion_or_chimera, Not assayed or wild type, cell growth assay) PMID:38865179; csc1-R31A-GFP-pcp89-GBP (fusion_or_chimera, Not assayed or wild type, cell growth assay) PMID:38865179
- cdc17: cdc17-K42 (amino_acid_mutation, Not assayed or wild type, microscopy) PMID:597860
- vph2: vph2delta (deletion, microscopy) PMID:23697806
- bfr2: bfr2delta (deletion, microscopy) PMID:23697806
- mis6: mis6delta (deletion, microscopy) PMID:23697806
- cut9: cut9delta (deletion, microscopy) PMID:23697806
- cnp1: cnp1delta (deletion, microscopy) PMID:23697806
- fta3: fta3delta (deletion, microscopy) PMID:23697806
- teb1: teb1delta (deletion, microscopy) PMID:23697806
- orc5: orc5delta (deletion, microscopy) PMID:23697806
- ssl3: ssl3delta (deletion, microscopy) PMID:23697806
- uaf2: uaf2delta (deletion, microscopy) PMID:23697806
- ssb1: ssb1-R339H (amino_acid_mutation, Not assayed or wild type, microscopy) PMID:9111307
- mis14: mis14delta (deletion, microscopy) PMID:23697806
- mis4 (adherin Mis4): mis4delta (deletion, microscopy) PMID:23697806
- oca2: oca2+ (wild_type, Overexpression, microscopy) PMID:12237855
- wee1 (protein kinase Wee1): wee1+ (wild_type, Overexpression, microscopy) PMID:12237855; wee1+ (wild_type, Overexpression, microscopy) PMID:10581266; wee1+ (wild_type, Overexpression, microscopy) PMID:8163491; 3 more
- nse2: nse2delta (deletion, microscopy) PMID:23697806
- fap7: fap7delta (deletion, microscopy) PMID:23697806
- rps1702: rps1702+ (wild_type, Overexpression, microscopy) PMID:12237855
- deb1: deb1delta (deletion, microscopy) PMID:11073995
- apc5 (anaphase-promoting complex platform subcomplex scaffold TPR subunit Apc5): apc5delta (deletion, microscopy) PMID:23697806
- nse1: nse1delta (deletion, microscopy) PMID:23697806
- apc13: apc13delta (deletion, microscopy) PMID:23697806
- swc4: swc4delta (deletion, microscopy) PMID:23697806
- sfi1 (protein Sfi1): sfi1delta (deletion, microscopy) PMID:23697806
- rpl1701: rpl1701+ (wild_type, Overexpression, microscopy) PMID:12237855
- orc3: orc3delta (deletion, microscopy) PMID:23697806
- trt1: trt1delta::his3+ (disruption, Null, microscopy) PMID:9252327; trt1::ura4+ (disruption, Not assayed or wild type, microscopy) PMID:9252327
- fta7: fta7delta (deletion, microscopy) PMID:23697806
- nup211: nup211delta (deletion, microscopy) PMID:23697806
- ppa2: ppa2+ (wild_type, Overexpression, microscopy) PMID:8389306
- rqh1: rqh1delta (deletion, microscopy) PMID:9184215
- eso1: eso1delta (deletion, microscopy) PMID:23697806; eso1-G799D (amino_acid_mutation, Not assayed or wild type, microscopy) PMID:10779336
- pfk1: pfk1+ (wild_type, Overexpression, microscopy) PMID:12237855
- cdc10: cdc10-129 (amino_acid_mutation, Not assayed or wild type, microscopy) PMID:7916653
- mcs2: mcs2delta (deletion, microscopy) PMID:23697806
- cnl2: cnl2delta (deletion, microscopy) PMID:23697806
- nup107: nup107delta (deletion, microscopy) PMID:23697806
- cdc2 (cyclin-dependent protein kinase Cdk1/Cdc2): cdc2-T172I (amino_acid_mutation, Overexpression, microscopy) PMID:7593289; cdc2-D152K (amino_acid_mutation, Not assayed or wild type, microscopy) PMID:8437586; cdc2-D152N (amino_acid_mutation, Overexpression, microscopy) PMID:8437586; 24 more
- cut2: cut2-EA2 (amino_acid_mutation, Not assayed or wild type, microscopy) PMID:15329725
- cdc6: cdc6-R18 (nucleotide_mutation, Not assayed or wild type, microscopy) PMID:15576681; cdc6-R37 (nucleotide_insertion, Not assayed or wild type, microscopy) PMID:15576681; cdc6-C1040A (amino_acid_mutation, Not assayed or wild type, microscopy) PMID:15173383; 1 more
- cdc13: cdc13delta (deletion, microscopy) PMID:2665944; cdc13-563 (amino_acid_mutation, Not assayed or wild type, microscopy) PMID:33683349
- psf2: psf2-209 (amino_acid_mutation, Not assayed or wild type, microscopy) PMID:15466421; psf2delta (deletion, microscopy) PMID:23697806
- smg1: smg1delta (deletion, microscopy) PMID:23697806
- dfr1: dfr1delta (deletion, microscopy) PMID:23697806
- oca3: oca3+ (wild_type, Overexpression, microscopy) PMID:12237855
- smc5: smc5delta (deletion, microscopy) PMID:23697806
- scn1 (tRNA-Ala): scn1-17 (nucleotide_mutation, Not assayed or wild type, microscopy) PMID:15126629
- orc1: orc1delta (deletion, microscopy) PMID:23697806
- pac1: pac1delta::ura4+ (disruption, Null, microscopy) PMID:1989884
- orc6: orc6delta (deletion, microscopy) PMID:23697806
- mcb1: mcb1+ (wild_type, Overexpression, cell growth assay) PMID:21813639
- top3: top3delta (deletion, microscopy) PMID:23697806; top3delta (deletion, microscopy) PMID:10572171
- SPOM_SPAC22E12.02: SPAC22E12.02delta (deletion, microscopy) PMID:23697806
- prp11: prp11-1 (unknown, Not assayed or wild type, microscopy) PMID:9003295
- act1: act1+ (wild_type, Overexpression, microscopy) PMID:12237855
- asf1: asf1-33 (amino_acid_mutation, Not assayed or wild type, microscopy) PMID:22291963
- prp5: prp5-1 (unknown, Not assayed or wild type, microscopy) PMID:9745017
- bud32: bud32delta (deletion, microscopy) PMID:23697806
- sak1: sak1delta (deletion, microscopy) PMID:7862141
- mis17: mis17delta (deletion, microscopy) PMID:23697806
- crb2 (DNA repair protein): crb2deltaC1-607 (partial_amino_acid_deletion, Overexpression, microscopy) PMID:14739927; crb2deltaC (partial_amino_acid_deletion, Overexpression, microscopy) PMID:14739927
- rad24: rad24+ (wild_type, Overexpression, microscopy) PMID:12237855

Further genes annotated to more specific terms (294):
pof10, uba3, pcm1, swi1, dut1, rpb8, mog1, cnd2, pop100, srb7, etd1, rpn6, nuf2, srb6, ddx27, cdr2, nop14, byr4, spt8, mcm3, pol1, nda3, rrp40, cut7, cut3,
bot1, tho2, pre4, cdc3, pdc101, cul1, sfc9, dpb2, fim1, rsc7, sec8, rsd1, pmh1, rfc1, nak1, rrn6, saf2, cdc5, cdc23, gar1, lsm3, ned8, tif306, thi20, pfh1,
dcp2, ned1, apm1, crm1, sap62, naa25, rrp45, med7, spc7, cut14, mcl1, prp1, med9, shq1, sid2, rpb10, tmp1, tpz1, par1, lsm4, suc22, sbg1, snf21, ten1, cwf15,
tfg1, rlc1, toe3, gem8, plo1, apc11, prp43, mcm6, rrn10, rpl2302, fyu1, tho1, pot1, tna1, clr6, cut8, sap61, rpp21, lsm2, pst1, dna2, dad5, cnd3, pds5, dcp1,
spp2, alp41, prp18, rps21, cdc22, rxt3, noc3, peg1, SPOM_SPAC3H5.11, cwf3, mts4, pck2, mcm5, dbp8, gle1, alp11, rpb3, mug135, asi1, nob1, lea1, cwf7, alp4, dis1, cds1,
cul4, rpc19, usp103, cut15, clp1, nuc2, nxt2, mpg1, rps1601, mob1, dip2, prp16, brf1, nan1, mug174, rcl1, tho7, alp6, ncb2, spb70, prh1, nap1, rtr1, sfh1, rsc9,
cbf5, sds3, uba5, cdc11, ssl1, gcv3, mtr10, rbx1, rmi1, adf1, utp5, ssn6, prp3, hsk1, sid1, psm1, spf30, rna4, sid4, ppc89, dfp1, cdc12, tra2, mcm7, rib1,
cdc15, ark1, lsm7, ntr1, tbf1, rad3, srp2, nup97, ssb2, srk1, npl4, rrp4, bgs1, nup186, nop9, utp23, cwf2, mse1, mrd1, gfh1, alp21, pdb1, sec10, pab1, nse4,
rrp46, aps1, cdc7, tbc1, skb15, utp25, tfb4, aco1, alp5, sof1, nup45, wdr74, hst4, acr1, dim1, mcm4, rho1, cdc1, pof3, sgt1, stn1, pst3, mzt1, ptr1, cbc1,
ssr2, sgp1, cwf10, nup44, imp2, jmj3, rpn12, imp4, SPOM_SPAC11D3.06, rpb11, ini1, cbc2, rpa43, rpo41, prp24, prp4, pro3, prp19, kms2, tsr1, slx8, rng3, cnd1, sds21, wos2,
tel2, sec6, dis3, ubc11, myo2, cwf26, cwf4, brr6, mra1, hus5, cdc4, trs33, rpn11, sgd1, mtf1, cwf5, sap49, nup146, cmk2, dea2, cwf20, cut1, tfb1, spg1, rrn5,
lsm6, rad15, cdc8, mcm2, pir2, ubc12, gon7, cdc45, prp38, cut12, msl1, prp28, rmp1, cdc14, rng2, adk1, utp10, cwf23, ntr2
